# invitro

Organism: Homo sapiens
Source: Harmonizome dataset GeneRIF Biological Term Annotations
Set type: biological term
Association: gene-biological term associations from literature-supported statements describing functions of genes
Measurement: association by literature curation

Genes (27):
- ACTG1 (actin gamma 1)
- BMP2 (bone morphogenetic protein 2)
- CDKN2D (cyclin dependent kinase inhibitor 2D)
- COMP (cartilage oligomeric matrix protein)
- CREM (cAMP responsive element modulator)
- CXCL10 (C-X-C motif chemokine ligand 10)
- CXCL8 (C-X-C motif chemokine ligand 8)
- CYP2A6 (cytochrome P450 family 2 subfamily A member 6)
- F2 (coagulation factor II, thrombin)
- F9 (coagulation factor IX)
- GP1BB (glycoprotein Ib platelet subunit beta)
- IGF2BP1 (insulin like growth factor 2 mRNA binding protein 1)
- IGFBP4 (insulin like growth factor binding protein 4)
- IL6 (interleukin 6)
- INSR (insulin receptor)
- IRS1 (insulin receptor substrate 1)
- IRS2 (insulin receptor substrate 2)
- JAK2 (Janus kinase 2)
- MIR125A (microRNA 125a)
- NOTCH1 (notch receptor 1)
- NR1I2 (nuclear receptor subfamily 1 group I member 2)
- SOD2 (superoxide dismutase 2)
- TP53 (tumor protein p53)
- TRA (T cell receptor alpha locus)
- TRPM7 (transient receptor potential cation channel subfamily M member 7)
- TSPO (translocator protein)
- ZNF750 (zinc finger protein 750)
